Organism: Homo sapiens
Source: ChEA3, ARCHS4 co-expression library
Content: the 300 genes whose expression follows the factor's most closely across public RNA-seq samples

Co-expressed genes (300):
CA5A ZBTB8B FAM221A PKD1L2 TCF23 KIR3DX1 ZNF713 AP4S1 TRIM73 MORN3 OR7D2 ZNF793 HCAR1 OLA1P3 WTIP MCF2L2 TSLIG3C NPFFR1 ATP1A4 CATSPERG CCDC122 ZNF556 GTF2IP7 ADGRD2 ZNF774
ACOT11 PPP5D1P C5AR2 TMEM266 MOGAT3 PDZD7 TLCD2 SPATA6L RILPL1 FER1L5 ZNF674 CFAP92 ADAMTSL3 FBXO24 FAM227A SLC14A2 IZUMO2 TMEM105 ZNF891 GTF2IRD2 FAM228B RHBG KCTD19 BCAS4 MEIOC
MRPS17P1 RNFT2 NUGGC SCLY HYKK HTN1 ZNF665 LHFPL5 ZBTB8A PCDHB1 CFAP69 STPG1 ZNF785 P2RX5-TAX1BP3 PTGES3L ASPA MYLK3 KIF6 PDCD6IPP2 EFCAB12 PCDHGA8 F2RL3 USHBP1 NXNL2 TOGARAM2
CCDC30 PDE11A PDE4C ABHD1 LRRC74B GALR1 CATIP ZNF716 CYP27C1 FOXL2NB LRRC57 PCDHGA6 U2AF2 PCDHA4 ABCA9 POLN PRR19 CFAP221 SFXN2 TMEM213 SLC26A8 SPIRE2 INO80C ISY1-RAB43 PLEKHD1
TSPAN10 ZNF382 PLA2G4C CCDC125 MPV17L NMNAT1 ZNF383 CABP4 TERB1 LINC02210 LRRD1 AMD1P4 KIAA2012 SLFN12L GANAB CATSPERB TMEM212 TPH2 RGPD5 ZNF99 EFCAB6 CEACAM22P FAM153CP HNRNPA1P54 FBXO48
IZUMO1 TCAF2 XKR5 INGX ZNF8 APH1A HELB MAS1 ACBD7 WFDC1 ZNF850 ZNF19 AKR1B15 GSTO2 PGBD4 NOS1 OPRD1 ZNF829 RBM22P2 RSPH10B2 SLC25A45 TMEM78 LRRC36 ZNF471 GABPB2
CCDC200 GADL1 CCDC169 CCDC158 SH2D3A CFAP74 XPNPEP3 GLIPR1L2 ZBTB3 MTFMT RPS6KA5 ASB18 SLC36A2 CYB5R5 MTO1 PXMP4 REXO1L1P RPS6P20 EFCAB3 TMC2 BLTP2 WHAMMP3 PROSER3 SLC1A6 FAM186A
RDH13 DMC1 CCNB3P1 UPF1 ZNF554 KCNV1 DMAC2L TMEM191C PCBD2 ZNF506 PAAF1 CSTL1 NPIPB4 CA5B ZNF26 SZRD1 GLB1L3 POU5F2 DLEU1 TTC7B SLC52A1 ZNF70 METTL21A EYS TCEANC2
ACKR2 SLC35E3 ZNF396 ZDHHC15 PKD2L2 ZNF500 HINFP LRRC59 ASB3 NPAP1 TMEM192 KCNJ5 ZNF320 GSG1 PTGR2 RPLP0P2 TFAP4 ZDHHC5 NFE2L1 RAB35 TPTE2P2 RSPH10B MYCBPAP SEC61A1 MYO15A
ATXN7L3 DAND5 NR1I3 STMND1 FBXO15 GYG2P1 FUT1 TRIM72 PCDHA9 NOP9 TIGD1 ZDHHC24 LRTOMT ZNF431 HYPK STRC GSTT4 ZNF568 GRM6 PSPN OTUD6A HDGF NCMAP CNR2 ZNF835
TEX9 ZNF562 RP1L1 SPACA6 SHISA9 WDR1 EPPIN CRX NACC1 KCNG4 DAPK2 SPATA31A7 CNKSR3 PRPF19 FAAP24 SLC27A5 CEP43 ACOXL AP1S3 CHRNA7 IDO2 CYP4F8 ANKLE1 TMC7 KCNJ14
FBXW10 MOGS SLC36A3 BTBD19 ZNF670-ZNF695 BCL2L14 PABIR3 ZNF843 CLN3 FAM120A SUZ12P1 MAP3K15 TMEM116 PPIAL4G IGFL4 DISP2 BNIP3P28 KRTAP5-14P NMTRS-TGA3-1 IGHD1-1 IGHD1-14 IGHD1-20 IGHD1-26 IGHD1-7 IGHD1OR15-1A

Transcription factor: ZNF385C (zinc finger protein 385C)
